cell-cell junction assembly
Mus musculus, Gene Ontology annotations

The aggregation, arrangement and bonding together of a set of components to form a junction between cells.

Identifier: GO:0007043
Synonyms: intercellular junction assembly
Parent terms: is a cell junction assembly; is a cell-cell junction organization
Child terms with annotated genes: desmosome assembly (8); gap junction assembly (7); paranodal junction assembly (7); adherens junction assembly (15); filtration diaphragm assembly (3); apical junction assembly (43); tight junction assembly (44)
Aspect: biological process
Evidence codes: IBA biological aspect of ancestor; IEA electronic annotation; IMP mutant phenotype; ISO sequence orthology; ISS sequence or structural similarity

Genes annotated directly (10):
- Flot1 (flotillin 1): involved in, IMP (has input Cdh2) PMID:24046456
- Hdac7 (histone deacetylase 7): acts upstream of or within, IMP PMID:16873063
- Cldn5 (claudin 5): involved in, IEA; ISO
- Flcn (folliculin): involved in, IMP PMID:22965878
- Trpv4 (transient receptor potential cation channel, subfamily V, member 4): involved in, IMP PMID:20413591
- Cdh2 (cadherin 2): involved in, IMP PMID:26750727; IBA
- Cdh5 (cadherin 5): involved in, IBA; IEA; ISO
- Fscn1 (fascin actin-bundling protein 1): involved in, ISS; IEA; ISO
- Pkp4 (plakophilin 4): involved in, IMP PMID:22965878
- Nr1h4 (nuclear receptor subfamily 1, group H, member 4): involved in, IMP PMID:16473946

Genes annotated directly: involved in, IBA (20):
Cdh3, Cdh22, Cdh9, Cdh1, Cdh11, Cdh20, Cdh4, Cdh19, Cdh18, Cdh26, Cdh15, Cdh24, Cdh10, Cdhr18, Cdh6, Cdh7, Cdh8, Cdh12, Cdh17, Cdh13

Further genes annotated to more specific terms (80):
Abi2, Actb, Actg1, Actn4, Afdn, Arl2, Cd9, Cgn, Cldn1, Cldn11, Cldn18, Cldn19, Cldn3, Cldn6, Cldn9, Clmp, Cntnap1, Ctnna1, Ctnnb1, Dlg1, Dlg5, Dsg2, Dsg3, Ect2, Epb41l3,
Ephb2, Esam, Fbf1, Fer, Fkrp, Frmpd2, Gja5, Gjb2, Gjb6, Gjc1, Gjd3, Gnpat, Grhl2, Hipk1, Ildr1, Itgb1, Jam3, Jup, Lsr, Marveld2, Marveld3, Micall2, Mpdz, Mpp7, Nfasc,
Nphs1, Ocel1, Ocln, Pak2, Pard3, Patj, Pdcd6ip, Pecam1, Pkn2, Pkp1, Pkp2, Pkp3, Pmp22, Pof1b, Prkca, Ptpro, Rab13, Ramp2, Rhoa, Rhoc, Slc32a1, Slc39a9, Smad7, Srf, Tbcd,
Ugt8a, Vcl, Wdr1, Wnt11, Zfp703
